Trnp1
Mus musculus, miEAA, NPInter mature

microRNAs (4):
- mmu-miR-1197-3p
- mmu-miR-1224-5p
- mmu-miR-491-5p
- mmu-miR-7003-5p
